arthrogryposis, renal dysfunction, and cholestasis 2
Danio rerio, Alliance of Genome Resources disease annotations

An arthrogryposis, renal dysfunction, and cholestasis that has material basis in homozygous or compound heterozygous mutation in VIPAS39 on 14q24.3.

Identifier: DOID:0111354
Synonyms: ARCS2
Parent terms: is a ARC syndrome
Evidence codes: IEA electronic annotation

Associated genes (1):
- vipas39 (VPS33B interacting protein, apical-basolateral polarity regulator, spe-39 homolog): implicated via orthology, IEA based on VIPAS39 (Hsa)
